# NADH dehydrogenase (quinone) (non-electrogenic) activity

Organism: Macaca mulatta
Source: Gene Ontology annotations
Aspect: molecular function
Evidence codes: IBA biological aspect of ancestor; IEA electronic annotation

Catalysis of the reaction: NADH + H+ + a quinone = NAD+ + a quinol.

Genes annotated directly (2):
- NQO1 (NAD(P)H quinone dehydrogenase 1): enables, IEA
- RTN4IP1 (reticulon 4 interacting protein 1): enables, IBA; IEA

Identifier: GO:0050136
Parent terms: is a NADH dehydrogenase activity; is a NAD(P)H dehydrogenase (quinone) activity
